# podophyllotoxin

Organism: Homo sapiens
Source: DSigDB
Evidence: approved drug, PubChem bioassay activity

Targets (47):
- AHR (aryl hydrocarbon receptor): AhR Potency (uM) 13.6715 uM
- APP (amyloid beta precursor protein)
- AR (androgen receptor): Ratio Potency (uM) 0.0180469 uM; Ratio Potency (uM) 0.0364749 uM; Potency 0.0379 uM
- ATAD5 (ATPase family AAA domain containing 5): Potency 0.0119 uM; ATAD5 Potency (uM) 0.0128312 uM
- BARD1 (BRCA1 associated RING domain 1)
- BRCA1 (BRCA1 DNA repair associated)
- CFTR (CF transmembrane conductance regulator)
- CHRM4 (cholinergic receptor muscarinic 4)
- CYP2C19 (cytochrome P450 family 2 subfamily C member 19): IC50 5.0 uM
- CYP2C9 (cytochrome P450 family 2 subfamily C member 9): IC50 4.0 uM
- CYP3A4 (cytochrome P450 family 3 subfamily A member 4): IC50 0.6 uM; Potency 1.9953 uM
- ESR1 (estrogen receptor 1): Potency 0.0137 uM; ER Potency (uM) 0.0144816 uM; ER Potency (uM) 0.101922 uM; Potency 0.2985 uM
- GMNN (geminin DNA replication inhibitor): Potency 0.0168 uM; Potency 0.0211 uM; Potency 0.0231 uM
- HTR1E (5-hydroxytryptamine receptor 1E)
- JAK2 (Janus kinase 2)
- KLF5 (KLF transcription factor 5)
- MDM2 (MDM2 proto-oncogene)
- MDM4 (MDM4 regulator of p53)
- MITF (melanocyte inducing transcription factor)
- NFKB1 (nuclear factor kappa B subunit 1)
- NR0B1 (nuclear receptor subfamily 0 group B member 1): IC50 2.145 uM
- NR1H4 (nuclear receptor subfamily 1 group H member 4)
- NR3C1 (nuclear receptor subfamily 3 group C member 1): IC50 0.014 uM
- NR5A1 (nuclear receptor subfamily 5 group A member 1)
- PAX8 (paired box 8): AC50_uM 0.26 uM
- RELA (RELA proto-oncogene, NF-kB subunit)
- RORA (RAR related orphan receptor A)
- STAT3 (signal transducer and activator of transcription 3)
- STK33 (serine/threonine kinase 33)
- TDP1 (tyrosyl-DNA phosphodiesterase 1): Potency 0.0231 uM; Potency 0.0251 uM; Potency 0.0461 uM; Potency 0.0473 uM
- TLR3 (toll like receptor 3)
- TUBA1A (tubulin alpha 1a): IC50 1.7 uM; IC50 4.0 uM
- TUBA1B (tubulin alpha 1b): IC50 1.7 uM; IC50 4.0 uM
- TUBA1C (tubulin alpha 1c): IC50 1.7 uM; IC50 4.0 uM
- TUBA3C (tubulin alpha 3c): IC50 1.7 uM; IC50 4.0 uM
- TUBA3E (tubulin alpha 3e): IC50 1.7 uM; IC50 4.0 uM
- TUBA4A (tubulin alpha 4a): IC50 1.7 uM; IC50 4.0 uM
- TUBB (tubulin beta class I): IC50 1.7 uM; IC50 4.0 uM
- TUBB1 (tubulin beta 1 class VI): IC50 1.7 uM; IC50 4.0 uM
- TUBB2A (tubulin beta 2A class IIa): IC50 1.7 uM; IC50 4.0 uM
- TUBB2B (tubulin beta 2B class IIb): IC50 1.7 uM; IC50 4.0 uM
- TUBB3 (tubulin beta 3 class III): IC50 1.7 uM; IC50 4.0 uM
- TUBB4A (tubulin beta 4A class IVa): IC50 1.7 uM; IC50 4.0 uM
- TUBB4B (tubulin beta 4B class IVb): IC50 1.7 uM; IC50 4.0 uM
- TUBB6 (tubulin beta 6 class V): IC50 1.7 uM; IC50 4.0 uM
- TUBB8 (tubulin beta 8 class VIII): IC50 1.7 uM; IC50 4.0 uM
- VDR (vitamin D receptor)
